# Rhinovirus B14 2A (P2-A)

Organism: Homo sapiens
Source: Enrichr library Virus-Host PPI P-HIPSTer 2020
Set type: human proteins that interact, or are predicted to interact, with a virus or viral protein
Resource: http://phipster.org/

Genes (16):
STAT1, ARHGEF4, STAT3, SFN, YWHAG, ICAM1, YWHAE, FN1, YWHAQ, GRB2, YWHAZ, SRC, YWHAB, NPM1, YWHAH, SUMO2
